Gene set: 3'-UTR-mediated mRNA destabilization (GO:0061158)
Species: Caenorhabditis elegans
Database: WormEnrichr library GO Biological Process 2018
Set type: genes annotated to a Gene Ontology biological process

Genes (19):
C35D6.4, moe-3, ccch-2, mex-1, ccch-5, Y60A9.3, ccch-1, oma-2, rsp-1, mex-6, gla-3, Y116A8C.20, oma-1, F38C2.7, pos-1, Y116A8C.19, mex-5, dct-13, pie-1
